# type II interferon binding

Organism: Macaca mulatta
Source: Gene Ontology annotations
Aspect: molecular function
Evidence codes: IEA electronic annotation

Binding to type II interferon, also known as interferon-gamma.

Genes annotated directly (1):
- KLHL20 (kelch like family member 20): enables, IEA

Identifier: GO:0019964
Synonyms: IFN-gamma binding; IFNG binding
Parent terms: is a interferon binding
